Relations of Homo sapiens GJB6 in curated interaction databases, through Pathway Commons

GJB6 interacts with CHRM5 (IntAct/BioGRID) [PMID 28298427]; CNST (BioGRID) [PMID 19864490]; EBP (IntAct/BioGRID) [PMID 32296183]; F2RL1 (IntAct/BioGRID) [PMID 28298427]; FUT8 (BioGRID) [PMID 33961781]; GJB2 (HPRD) [PMID 14595769]; GPR61 (IntAct/BioGRID) [PMID 32296183]; KLRC1 (IntAct/BioGRID) [PMID 32296183]; LHFPL5 (IntAct/BioGRID) [PMID 32296183]; MS4A13 (IntAct/BioGRID) [PMID 32296183]; SEC22A (IntAct/BioGRID) [PMID 32296183]; SEC22B (IntAct/BioGRID) [PMID 32296183]; SLC10A6 (IntAct/BioGRID) [PMID 32296183]; TMEM218 (IntAct/BioGRID) [PMID 32296183]; TMEM60 (IntAct/BioGRID) [PMID 32296183]; VMA21 (BioGRID) [PMID 33961781].
GJB6 is in a complex with BACH1 (CORUM) [PMID 16101586]; ERCC3 (CORUM) [PMID 16101586]; KLF10 (CORUM) [PMID 16101586]; MXI1 (CORUM) [PMID 16101586]; PSMC3 (CORUM) [PMID 16101586]; SMAD9 (CORUM) [PMID 16101586]; TGFBI (CORUM) [PMID 16101586].